spondylosis
Caenorhabditis elegans, Alliance of Genome Resources disease annotations

A bone structure disease that involves degeneration between vertebra located in vertebral column.

Identifier: DOID:2247
Synonyms: Spondylosis Deformans; spondylosis with myelopathy
Parent terms: is a spinal disease; is a bone structure disease
Child terms with annotated genes: spondylolysis (4)
Evidence codes: IEA electronic annotation

Associated genes (2):
- klo-1 (Glycoside hydrolase family 1 protein): implicated via orthology, IEA based on KL (Hsa)
- klo-2 (Glycoside hydrolase family 1 protein): implicated via orthology, IEA based on KL (Hsa)

Further genes annotated to more specific terms (4):
sulp-5 sulp-2 sulp-4 sulp-3
